# ATF5 (activating transcription factor 5)

Organism: Homo sapiens
Source: ChEA3, ARCHS4 co-expression library
Content: the 300 genes whose expression follows the factor's most closely across public RNA-seq samples

Co-expressed genes (300):
ITIH4, F9, MAT1A, C8B, C8A, NFKB2, ITIH1, C3P1, F12, ORM2, SLC25A47, IL4I1, HP, TNIP1, CTSZ, AGXT, C9, PLG, HPX, INHBE, SLC22A7, CFHR2, C8G, TRAF1, FTCD,
INHBC, CFHR3, ORM1, TMPRSS6, CD40, HAO1, APCS, CYP8B1, CFHR1, RAPGEF1, PROC, SLC22A1, AFM, CPB2, CYP2E1, DPYS, CD80, GRINA, SRC, MSC, SERPINF2, CYP2C9, C6, MAN2B1, TDO2,
MST1, F7, SERPINC1, DOT1L, HSD17B6, HGFAC, CYP4F2, FGA, CYP2A6, C2, PON1, ICAM1, UROC1, NFKBIE, CYP2D6, AOX1, EHD1, A1BG, MBL2, CYP4A11, FCER2, ABCG8, MASP2, GCGR, LRG1,
CYP2C8, RFTN1, SLC43A3, SPIB, PPP6R1, SLC15A3, EBI3, ITIH3, IRF5, F13B, SIGLEC1, ARG1, AKR1C4, P4HB, APOC1, KNG1, SLCO1B1, SLC17A2, C4BPA, RAB35, GYS2, SLAMF7, TFR2, SLC28A1, PAH,
CYP4A22, ADH6, MYO9B, SAA4, ZMIZ2, OGFR, EPHX1, AKT1S1, CD274, LBP, BAAT, ANGPTL3, MTND4P20, NUCB1, PLGLB2, INSIG1, HPN, F11, FBRS, ARHGEF2, HRG, MEF2B, ALDH4A1, ACSM5, HAO2,
ADH1A, FETUB, HABP2, GRN, LILRB4, SLC2A2, TNFSF9, CHMP4B, PCK2, PGLYRP2, GCKR, ADH4, APOA5, CYP2C18, IGFALS, CPN2, CD79A, PTPN1, ASPG, TICAM1, CD68, TRIM25, PPIF, F2, PAX5,
APOC4-APOC2, RNF19B, ANG, FMO3, EMILIN2, OR10J6P, APOH, LONP1, TAT, FGL1, MKNK2, SEPHS2, AZGP1P1, BCL3, CCR5, SLC12A7, AHRR, MAGEA9B, ALB, APOF, LGALS9, U2AF2, IL27, H6PD, TCF3,
IFI30, CTSB, SERPINA10, CREG1, GJB1, PRODH2, HPD, CFHR4, FPR3, LAMP1, LILRB1, TCL1B, ACSM2B, CLUH, RAB7B, PIM3, BCL2, SERPINA4, ATXN2L, SZRD1, VTN, SEMA7A, OSGIN1, CYP2B6, ANGPTL8,
REPIN1, MAPKAPK2, TRAF3, ACOT12, RELB, NRROS, ABCD1, PLEKHM2, SYMPK, SYVN1, STEAP3, CREB3L3, ASGR2, BHMT2, PIK3AP1, TNFRSF13B, DUSP5, ZNF865, LGMN, BHMT, SERPINA11, ZNF598, CFH, PI4K2B, VAV2,
KLKB1, CES1, ASGR1, DTX1, FGF21, AGXT2, ACSM2A, IL1RN, APH1A, GLYATL1, PROZ, IFIH1, SDS, KCNN4, SNX8, APOC3, TNFRSF8, CSK, CFHR5, NR1I2, CD22, CEBPB, SERPINA1, APOC4, SUPT6H,
ACOD1, OAS2, FCGRT, FURIN, GRAMD1A, ATF4, MAFG, TYK2, PML, CFB, PLEKHO2, AMPD3, SLAMF8, UNC93B1, PKLR, SLC66A2, MST1P2, MYO1G, SDF4, GPT, PRRC2A, C5, CCL18, C1QC, ANKRD33B,
NUP62, HSD11B1, KCNC3, PPP1R18, CYP27A1, RPL28, DIO1, SLC7A1, PRKCSH, FCRLA, MMP9, TAF15, UBE2Z, CLCN7, EDEM1, BAX, GRHPR, HPR, TRIP10, ZBTB32, GPR132, MGAT1, ZNF787, SIRPA, DAO
